Cell type: Myeloid cell, Peripheral blood
Species: Mus musculus
Database: CellMarker 2.0
Cell Ontology: CL:0000763
Papers: Single-cell RNA sequencing reveals molecular and functional platelet bias of aged haematopoietic stem cells. Nature communications 2016 (PMID 27009448)
Tissue: Peripheral blood
Condition: normal

Marker genes (1):
- Itgam (integrin alpha M): reported as Mac-1; experiment (PMID 27009448)
